# med-1 (GATA-type domain-containing protein)

Organism: Caenorhabditis elegans
Source: TransmiR v3, ChIP-seq

Level 1: binding at a predicted promoter (4):
- cel-mir-239a
- cel-mir-249
- cel-mir-4813
- cel-mir-51
